Organism: Xenopus laevis
Source: Alliance of Genome Resources disease annotations
Evidence codes: IEA electronic annotation

Associated genes (2):
- rpl10.L (ribosomal protein L10 L homeolog): implicated via orthology, IEA based on RPL10 (Hsa)
- rpl10.S (ribosomal protein L10 S homeolog): implicated via orthology, IEA based on RPL10 (Hsa)

Disease: syndromic X-linked mental retardation 35
A syndromic X-linked intellectual disability that has material basis in mutation in the RPL10 gene on chromosome Xq28.
Identifier: DOID:0080241
Synonyms: INTELLECTUAL DEVELOPMENTAL DISORDER, X-LINKED, SYNDROMIC 35; INTELLECTUAL DISABILITY, X-LINKED, SYNDROMIC, 35; MRXS35; syndromic X-linked intellectual developmental disorder 35; syndromic X-linked intellectual disability 35
Parent terms: is a syndromic X-linked intellectual disability; is a X-linked recessive disease
